# FKBP5

Organism: Homo sapiens
Source: miEAA, miRTarBase mature

microRNAs (87):
- hsa-miR-328-3p
- hsa-miR-1249-5p
- hsa-miR-6829-3p
- hsa-miR-5690
- hsa-miR-6791-3p
- hsa-miR-6127
- hsa-miR-765
- hsa-miR-6852-5p
- hsa-miR-1343-3p
- hsa-miR-8080
- hsa-miR-429
- hsa-miR-539-5p
- hsa-miR-6133
- hsa-miR-1910-3p
- hsa-miR-1321
- hsa-miR-511-5p
- hsa-miR-7977
- hsa-miR-5589-5p
- hsa-miR-3654
- hsa-miR-650
- hsa-miR-548s
- hsa-miR-455-3p
- hsa-miR-100-5p
- hsa-miR-550b-2-5p
- hsa-miR-4537
- hsa-miR-4756-5p
- hsa-miR-2467-3p
- hsa-miR-3613-3p
- hsa-miR-6129
- hsa-miR-4510
- hsa-miR-6754-5p
- hsa-miR-510-5p
- hsa-miR-3169
- hsa-miR-6878-5p
- hsa-miR-21-5p
- hsa-miR-6742-3p
- hsa-miR-6776-5p
- hsa-miR-1827
- hsa-miR-6783-3p
- hsa-miR-3190-5p
- hsa-miR-6771-3p
- hsa-miR-23b-5p
- hsa-miR-377-5p
- hsa-miR-3675-3p
- hsa-miR-1281
- hsa-miR-22-3p
- hsa-miR-23a-5p
- hsa-miR-302c-5p
- hsa-miR-6849-3p
- hsa-miR-6499-3p
- hsa-miR-200c-3p
- hsa-miR-4257
- hsa-miR-3664-3p
- hsa-miR-4666a-5p
- hsa-miR-548c-3p
- hsa-miR-200b-3p
- hsa-miR-939-3p
- hsa-miR-6086
- hsa-miR-4740-5p
- hsa-miR-4272
- hsa-miR-6797-5p
- hsa-miR-6516-5p
- hsa-miR-3166
- hsa-miR-3926
- hsa-miR-7106-5p
- hsa-miR-4443
- hsa-miR-3139
- hsa-miR-5186
- hsa-miR-6760-5p
- hsa-miR-6130
- hsa-miR-4485-5p
- hsa-miR-99a-5p
- hsa-miR-4441
- hsa-miR-3612
- hsa-miR-6816-3p
- hsa-miR-660-3p
- hsa-miR-4684-5p
- hsa-miR-4786-5p
- hsa-miR-4779
- hsa-miR-6511a-5p
- hsa-miR-512-5p
- hsa-miR-1243
- hsa-miR-4270
- hsa-miR-93-3p
- hsa-miR-28-5p
- hsa-miR-4739
- hsa-miR-708-5p
